Phenotype: neutrophil differentiation
Species: Danio rerio
Database: ZFIN single-gene phenotypes, by affected structure or process
Description: The process in which a myeloid precursor cell acquires the specialized features of a neutrophil.
Identifier: GO:0030223
Synonyms: neutrophil cell differentiation; neutrophil granulocyte differentiation; neutrophil granulocytopoiesis
Parent terms: is a granulocyte differentiation
Aspect: biological process

Genes whose perturbation gives this phenotype (8):
- alas1 (5'-aminolevulinate synthase 1): (process quality) alas1<sm350/sm350> ZDB-PUB-180630-3; (process quality) alas1<sm350/sm350>; nz50Tg ZDB-PUB-180630-3
- cebp1 (CCAAT/enhancer binding protein (C/EBP) 1): (decreased occurrence) cebp1<sm6a/sm6a> ZDB-PUB-160610-16
- csf3r (colony stimulating factor 3 receptor): (disrupted) nz50Tg + MO3-csf3r ZDB-PUB-120605-2
- gfi1aa (growth factor independent 1A transcription repressor a): (increased frequency) AB + MO1-gfi1aa ZDB-PUB-210806-5; (increased frequency) gfi1aa<szy5/szy5> ZDB-PUB-210806-5
- irf2bp2a (interferon regulatory factor 2 binding protein 2a): (decreased frequency) irf2bp2a<zf3610/zf3610> ZDB-PUB-210806-5
- med12 (mediator complex subunit 12): (process quality) med12<gl10/gl10> ZDB-PUB-110914-17
- myb (MYB proto-oncogene, transcription factor): (decreased occurrence) myb<hkz3/hkz3> ZDB-PUB-160610-16
- sbds (SBDS ribosome maturation factor): (disrupted) AB/TU + MO2-sbds ZDB-PUB-080327-7; (disrupted) AB/TU + MO3-sbds ZDB-PUB-080327-7; (disrupted) AB/TU + MO1-sbds ZDB-PUB-080327-7
